Organism: Homo sapiens
Source: DGIdb

Targets (28):
- POLB (DNA polymerase beta): DTC
- KDM4A (lysine demethylase 4A): DTC
- APEX1 (apurinic/apyrimidinic endodeoxyribonuclease 1): DTC
- BAZ2B (bromodomain adjacent to zinc finger domain 2B): DTC
- BLM (BLM RecQ like helicase): DTC
- MPHOSPH8 (M-phase phosphoprotein 8): DTC
- WRN (WRN RecQ like helicase): DTC
- HPGD (15-hydroxyprostaglandin dehydrogenase): DTC
- ALPI (alkaline phosphatase, intestinal): DTC
- POLI (DNA polymerase iota): DTC
- CBX1 (chromobox 1): DTC
- KDM4E (lysine demethylase 4E): DTC
- POLK (DNA polymerase kappa): DTC
- FEN1 (flap structure-specific endonuclease 1): DTC
- HSD17B10 (hydroxysteroid 17-beta dehydrogenase 10): DTC
- ALPG (alkaline phosphatase, germ cell): DTC
- ALOX15 (arachidonate 15-lipoxygenase): DTC
- PIN1 (peptidylprolyl cis/trans isomerase, NIMA-interacting 1): DTC
- POLH (DNA polymerase eta): DTC
- HIF1A (hypoxia inducible factor 1 subunit alpha): DTC
- RGS4 (regulator of G protein signaling 4): DTC
- CYP3A4 (cytochrome P450 family 3 subfamily A member 4): DTC
- USP2 (ubiquitin specific peptidase 2): DTC
- ALPL (alkaline phosphatase, biomineralization associated): DTC
- EHMT2 (euchromatic histone lysine methyltransferase 2): DTC
- L3MBTL1 (L3MBTL histone methyl-lysine binding protein 1): DTC
- RECQL (RecQ like helicase): DTC
- VDR (vitamin D receptor): DTC

Compound: AG-538
